Gene set: H3K4me3_CD19 Primary Cells (part 1 of 3)
Species: Homo sapiens
Database: Harmonizome dataset Roadmap Epigenomics Histone Modification Site Profiles
Set type: histone modification site profile
Association: gene-histone modification site profile associations by modification of histone near gene in cell or tissue
Measurement: histone DNA-binding by ChIP-seq

Genes (6142):
AACS, AADAT, AAGAB, AAMP, AAR2, AARD, AARS2, AASDH, AASDHPPT, ABAT, ABCA5, ABCB10, ABCB7, ABCC10, ABCC4, ABCC5, ABCD2, ABCD3, ABCD4, ABCG2, ABCG4, ABHD1, ABHD11, ABHD13, ABHD14A,
ABHD14A-ACY1, ABHD14B, ABHD15, ABHD17B, ABHD17C, ABHD18, ABHD2, ABHD5, ABHD6, ABI2, ABL2, ABLIM2, ABLIM3, ABRAXAS1, ABT1, ABTB2, ACAA2, ACACA, ACAD11, ACAD8, ACAD9, ACADS, ACADSB, ACAN, ACAP3,
ACBD4, ACBD6, ACCS, ACE, ACER2, ACER3, ACLY, ACO1, ACO2, ACOT12, ACOT13, ACOT4, ACOT7, ACOT8, ACOT9, ACOX3, ACOXL, ACP1, ACP2, ACRBP, ACSL6, ACSM3, ACSS1, ACTB, ACTN2,
ACTR10, ACTR2, ACTR3C, ACTR5, ACVR1B, ACVR1C, ACVR2A, ACY1, ADA, ADAM11, ADAM15, ADAM17, ADAM22, ADAM23, ADAM9, ADAMTS1, ADAMTS15, ADAMTS3, ADAT2, ADCK2, ADCK5, ADCY5, ADCY6, ADCY9, ADGB,
ADGRB3, ADGRG6, ADGRL1, ADGRV1, ADH5, ADHFE1, ADISSP, ADK, ADORA2B, ADPRH, ADRA2A, ADSS1, AFAP1L1, AFDN, AFDN-DT, AFG1L, AFG2A, AFG3L1P, AFMID, AGAP3, AGBL2, AGBL3, AGBL4, AGFG2, AGK,
AGL, AGO3, AGPAT2, AGPAT3, AGPAT4, AGPS, AGRN, AHCTF1, AHCYL2, AHI1, AHI1-DT, AHR, AHSA2P, AIDA, AIF1L, AIFM1, AIFM2, AIFM3, AIG1, AIMP2, AK1, AK7, AKAP10, AKAP11, AKAP5,
AKAP7, AKAP9, AKIP1, AKR1B1, AKR1E2, AKR7A3, AKT1S1, AKTIP, ALAS1, ALDH18A1, ALDH1A2, ALDH1A3, ALDH1B1, ALDH1L2, ALDH2, ALDH4A1, ALDH5A1, ALDH6A1, ALDH7A1, ALDH9A1, ALDOA, ALDOC, ALG1, ALG10, ALG10B,
ALG14, ALG2, ALG6, ALG8, ALK, ALKBH1, ALKBH3, ALKBH4, ALKBH6, ALKBH8, ALOX15P1, ALS2, ALS2CL, AMACR, AMDHD1, AMER1, AMIGO2, AMMECR1L, AMN1, AMOT, AMOTL2, AMPH, AMZ2P1, ANAPC1, ANAPC13,
ANAPC15, ANAPC2, ANAPC7, ANGPTL4, ANK1, ANK2, ANKDD1A, ANKEF1, ANKFY1, ANKH, ANKHD1, ANKHD1-EIF4EBP3, ANKIB1, ANKMY2, ANKRA2, ANKRD10, ANKRD12, ANKRD13D, ANKRD17, ANKRD18B, ANKRD18DP, ANKRD20A5P, ANKRD26, ANKRD27, ANKRD29,
ANKRD31, ANKRD34A, ANKRD35, ANKRD36, ANKRD36B, ANKRD40, ANKRD42, ANKRD49, ANKRD53, ANKRD63, ANKRD9, ANKS1B, ANKS3, ANKS6, ANO10, ANO5, ANO6, ANPEP, ANTKMT, ANXA2R, ANXA3, ANXA4, ANXA5, AOAH, AOX1,
AOX2P, AP1AR, AP1G1, AP1M1, AP1S1, AP1S2, AP2A1, AP2A2, AP3B1, AP3B2, AP3M1, AP3M2, AP4B1, AP4E1, AP5S1, AP5Z1, APAF1, APBA1, APBB1, APBB3, APCDD1, APEX1, APEX2, APH1B, APIP,
APLN, APMAP, APOBEC3B, APOBEC3C, APOL1, APOM, APOO, APOOL, APPL1, APPL2, APRT, APTX, AQP11, AQP3, AQP5, AQR, ARAP3, ARC, ARF3, ARFGAP1, ARFGEF1, ARFGEF2, ARFGEF3, ARFIP1, ARFIP2,
ARG2, ARHGAP1, ARHGAP12, ARHGAP18, ARHGAP19, ARHGAP19-SLIT1, ARHGAP21, ARHGAP22, ARHGAP26, ARHGAP31, ARHGAP4, ARHGAP42, ARHGAP44, ARHGAP5, ARHGAP8, ARHGDIA, ARHGEF10, ARHGEF10L, ARHGEF12, ARHGEF18, ARHGEF28, ARHGEF3, ARHGEF37, ARHGEF39, ARHGEF40,
ARHGEF9, ARID4A, ARID5B, ARIH2, ARK2C, ARL1, ARL10, ARL14EP, ARL15, ARL16, ARL2, ARL2-SNX15, ARL2BP, ARL3, ARL5B, ARL6, ARL6IP1, ARL6IP6, ARMC1, ARMC10, ARMC2, ARMC3, ARMC5, ARMC6, ARMC7,
ARMC8, ARMC9, ARMH4, ARPC1A, ARPC1B, ARPIN, ARPIN-AP3S2, ARSA, ARSD, ARSJ, ARSK, ART5, ARV1, ARVCF, AS3MT, ASAH2B, ASAP1, ASAP2, ASAP3, ASB1, ASB16-AS1, ASB3, ASB7, ASB8, ASCC3,
ASF1B, ASH1L, ASH2L, ASIC1, ASPHD2, ASPM, ASPNAT, ASPSCR1, ASS1, ASTE1, ASXL1, ASXL2, ASXL3, ATAD1, ATAD2B, ATAD3A, ATAD3B, ATE1, ATF1, ATF2, ATF5, ATF6, ATG10, ATG14, ATG16L2,
ATG2B, ATG3, ATG4A, ATG4B, ATG4C, ATG4D, ATG5, ATG9A, ATIC, ATL2, ATMIN, ATOX1, ATP10D, ATP12A, ATP13A2, ATP1A1-AS1, ATP1B2, ATP1B3, ATP23, ATP2B2, ATP5F1A, ATP5F1C, ATP5F1D, ATP5MC1, ATP5MC2,
ATP5MG, ATP5MK, ATP5PB, ATP5PD, ATP5PF, ATP6AP2, ATP6V0D1, ATP6V0E1, ATP6V1C1, ATP6V1C2, ATP6V1H, ATP8A1, ATP8A2, ATP9B, ATPAF1, ATPAF2, ATRIP, ATRN, ATXN1, ATXN1L, ATXN7L1, ATXN7L2, ATXN7L3, AUH, AUNIP,
AUP1, AURKAIP1, AURKB, AUTS2, AVEN, AVPI1, AXDND1, AXIN1, AZI2, AZIN1, B3GALNT1, B3GALNT2, B3GALT6, B3GNT1, B3GNT4, B4GALNT3, B4GALNT4, B4GALT2, B4GALT5, B9D1, B9D2, BAALC-AS2, BABAM1, BABAM2, BAG2,
BAG3, BAG5, BAHD1, BAIAP2L1, BAIAP3, BARX1, BATF3, BAX, BBLN, BBOF1, BBS1, BBS10, BBS12, BBS4, BBS5, BBS9, BCAM, BCAN, BCAP29, BCAS2, BCAS3, BCAS4, BCCIP, BCDIN3D, BCKDHA,
BCKDHB, BCL11B, BCL2L12, BCL9, BCO2, BEAN1, BEND6, BEST3, BET1, BEX2, BEX4, BICC1, BIK, BIRC2, BIRC5, BLM, BLOC1S5, BLOC1S5-TXNDC5, BLOC1S6, BLTP3A, BLVRA, BLZF1, BMAL1, BMP2, BMP8A,
BMPER, BMPR1A, BMPR1B, BMS1P4, BNC1, BNC2, BNIP3, BOD1, BOK-AS1, BOLA3, BOLA3-DT, BOP1, BORA, BORCS7, BORCS7-ASMT, BPHL, BPNT1, BPNT2, BRAP, BRCA2, BRD3OS, BRD8, BRF2, BRI3, BRINP2,
BRIP1, BRIX1, BRME1, BRMS1L, BROX, BRPF3, BRSK2, BRWD1, BSDC1, BSN, BSN-DT, BST1, BTAF1, BTBD10, BTBD6, BTBD7, BTBD8, BTD, BTG4, BTN2A3P, BTN3A1, BTN3A2, BTRC, BUB1, BUB1B,
BUD13, BUD31, BZW2, C10orf88, C11ORF48, C11orf65, C11orf68, C11orf71, C11orf91, C12orf60, C14orf132, C14orf93, C15orf40, C15orf61, C16orf46, C16orf95, C18ORF21, C19orf25, C19orf38, C19orf44, C19orf47, C19orf48P, C1GALT1, C1orf122, C1orf159,
C1orf21, C1orf50, C1orf53, C1orf74, C1QBP, C1QL4, C21orf58, C21orf91, C22orf23, C2CD2, C2CD3, C2CD4C, C2orf68, C2orf69, C3orf52, C3orf62, C3orf70, C3orf80, C4orf36, C4orf46, C5orf15, C5orf22, C5orf34, C5orf63, C6orf120,
C6orf132, C6orf62, C6orf89, C7orf57, C8orf33, C8orf58, CA12, CA13, CA5B, CA7, CA8, CAB39L, CABIN1, CABYR, CACHD1, CACNA1C, CACNA1H, CACNA2D1, CACNB2, CACNB4, CACTIN, CADM2, CADM4, CALCOCO1, CALCOCO2,
CALCR, CALHM2, CALR3, CALU, CAMK1, CAMK2N2, CAMK4, CAMKK1, CAMKMT, CAMP, CAMSAP2, CAMSAP3, CAMTA1, CAND2, CANX, CAP1, CAPN10, CAPN15, CAPN5, CAPN7, CAPRIN2, CAPS2, CAPZB, CARD10, CARD6,
CARF, CARINH, CARMIL2, CARMIL3, CASC3, CASD1, CASK, CASP3, CASP6, CASP8AP2, CASTOR1, CASTOR3P, CATSPERE, CAV2, CAVIN2, CBARP, CBFA2T2, CBFB, CBL, CBLB, CBLN1, CBR4, CBX2, CBY1, CC2D1A,
CC2D2A, CC2D2B, CCAR1, CCDC121, CCDC122, CCDC124, CCDC13, CCDC134, CCDC136, CCDC137, CCDC138, CCDC144BP, CCDC144CP, CCDC15, CCDC150, CCDC159, CCDC160, CCDC163, CCDC167, CCDC169, CCDC169-SOHLH2, CCDC170, CCDC174, CCDC180, CCDC181,
CCDC184, CCDC24, CCDC28A, CCDC28B, CCDC3, CCDC34, CCDC39, CCDC40, CCDC43, CCDC47, CCDC6, CCDC62, CCDC63, CCDC66, CCDC74A, CCDC74B, CCDC82, CCDC83, CCDC85A, CCDC85C, CCDC87, CCDC88B, CCDC9, CCKBR, CCNA1,
CCNB2, CCNE1, CCNE2, CCNF, CCNG1, CCNG2, CCNI2, CCNJL, CCNT1, CCNT2, CCNYL1, CCRL2, CCS, CCSER1, CCSER2, CCT2, CCT6A2P, CCT6B, CCT7, CCZ1, CCZ1B, CD274, CD2BP2, CD320, CD46,
CD6, CD86, CD8A, CD93, CD99L2, CD99P1, CDADC1, CDAN1, CDC20, CDC20B, CDC23, CDC25A, CDC26, CDC37, CDC37L1, CDC42BPB, CDC42BPG, CDC42EP2, CDC50A, CDC6, CDC7, CDCA4, CDCA5, CDCP1, CDH2,
CDH23, CDH24, CDHR1, CDIN1, CDIPT, CDK1, CDK10, CDK11A, CDK11B, CDK19, CDK2, CDK5R1, CDK5RAP2, CDK5RAP3, CDK7, CDK8, CDKL2, CDKL5, CDKN1B, CDKN2AIP, CDKN2B, CDKN2B-AS1, CDKN3, CDON, CDPF1,
CDR2, CDT1, CDYL2, CEACAM1, CEBPA, CEBPD, CEBPG, CEBPZ, CELF4, CELF5, CELF6, CELSR1, CELSR2, CENATAC, CENPA, CENPBD1P, CENPE, CENPF, CENPH, CENPK, CENPL, CENPO, CENPP, CENPQ, CENPU,
CENPV, CENPW, CEP104, CEP112, CEP131, CEP152, CEP162, CEP164, CEP170B, CEP19, CEP192, CEP290, CEP295, CEP41, CEP43, CEP44, CEP55, CEP57, CEP63, CEP68, CEP70, CEP72, CEP78, CEP83, CEP89,
CERCAM, CERKL, CERS1, CERS6, CETN2, CETN3, CFAP119, CFAP144, CFAP20, CFAP206, CFAP20DC, CFAP210, CFAP221, CFAP251, CFAP263, CFAP276, CFAP298, CFAP418, CFAP43, CFAP44, CFAP46, CFAP52, CFAP53, CFAP57, CFAP58,
CFAP61, CFAP69, CFAP70, CFAP91, CFAP95, CFAP97, CFDP1, CFL1P1, CFLAR-AS1, CGN, CGNL1, CGREF1, CGRRF1, CHAC1, CHAC2, CHAD, CHAF1B, CHAMP1, CHCHD2, CHCHD4, CHCHD5, CHD6, CHD8, CHEK2, CHERP,
CHFR, CHGB, CHIC1, CHLSN, CHM, CHMP1A, CHMP4C, CHMP6, CHN1, CHPT1, CHRNA5, CHRNA6, CHRNA7, CHRNB4, CHST10, CHST14, CHST15, CHST6, CHSY3, CHTF18, CHURC1, CHURC1-FNTB, CIAO2B, CIAO3, CIAPIN1,
CIB2, CIBAR1, CIBAR1-DT, CIDEB, CIDECP1, CILK1, CIMAP3, CINP, CIP2A, CIPC, CIRSR, CISD2, CISH, CIT, CITED1, CKAP2, CKAP2L, CKAP4, CKS1B, CKS2, CLASP2, CLCC1, CLDN1, CLDN23, CLDN3,
CLGN, CLHC1, CLIC3, CLIP1, CLIP3, CLMP, CLN6, CLNK, CLNS1A, CLOCK, CLP1, CLPB, CLPSL2, CLPTM1L, CLSTN2, CLSTN3, CLTC, CLTCL1, CLUH, CLXN, CLYBL, CMC1, CMC2, CMPK2, CMSS1,
CMTM8, CMTR1, CNIH1, CNIH2, CNIH3, CNKSR3, CNNM2, CNOT10, CNOT11, CNOT12, CNOT4, CNOT6L, CNOT7, CNOT9, CNP, CNPY2, CNPY4, CNST, CNTROB, COA1, COA5, COA6, COA8, COBL, COBLL1,
COCH, COG1, COG3, COG6, COG8, COL18A1, COL1A2, COL24A1, COL25A1, COL27A1, COL2A1, COL4A3, COL4A4, COL4A5, COL5A1, COLCA1, COLEC12, COMMD10, COMMD2, COMMD3, COMMD3-BMI1, COMMD4, COMMD6, COMMD8, COMMD9,
COPB1, COPB2, COPE, COPG1, COPG2, COPS2, COPS4, COPS6, COPS7A, COPS9, COPZ1, COQ2, COQ3, COQ4, COQ5, COQ8A, COQ8B, COQ9, CORO2A, CORO2B, COX10, COX11, COX16, COX17, COX20,
COX4I1, COX5A, COX5B, COX6A1, COX7A2L, COXFA4, COXFA4L3, CPAMD8, CPAP, CPE, CPEB1, CPEB3, CPED1, CPLANE1, CPLANE2, CPNE2, CPNE7, CPNE8, CPQ, CPSF1, CPSF2, CPSF4, CPSF7, CPT1A, CPT1C,
CR1L, CRABP2, CRACDL, CRACR2B, CRADD, CRAT, CRCP, CREB1, CREG1, CREG2, CRELD1, CRELD2, CREM, CRIM1, CRIP2, CRIP3, CRLF1, CRLS1, CRMP1, CROT, CRPPA, CRTAP, CRTC1, CRTC3, CRYBB2P1,
CRYL1, CRYZ, CSF1, CSF3R, CSGALNACT1, CSGALNACT2, CSNK1E, CSNK2A2, CSPG4, CSRP1, CSRP2, CSTF2, CSTF3, CSTPP1, CTC1, CTDP1, CTDSPL2, CTHRC1, CTNNBIP1, CTNNBL1, CTNS, CTSF, CTSH, CTSL, CTSO,
CTTNBP2, CTTNBP2NL, CUL1, CUTC, CUX1, CUX2, CWC15, CWC22, CWC25, CWC27, CWF19L2, CXADR, CXCL2, CXCL3, CXCL6, CXorf58, CYB561, CYB5A, CYB5B, CYB5D2, CYB5R1, CYB5R2, CYB5R3, CYB5R5, CYC1,
CYFIP1, CYGB, CYLD, CYP26A1, CYP2J2, CYP39A1, CYP4V2, CYP51A1, CYP7B1, CYREN, CYRIB, CYS1, CYTH2, CYYR1, CZIB, DAB2, DACH2, DACT3, DAGLA, DAGLB, DANCR, DAP, DAPK2, DARS2, DBI,
DBT, DCAF1, DCAF15, DCAF17, DCAF6, DCAKD, DCBLD1, DCBLD2, DCDC1, DCHS2, DCP1A, DCPH1, DCTN6, DCUN1D2, DDB1, DDHD2, DDIT3, DDIT4L, DDX11, DDX11L2, DDX12P, DDX19A, DDX20, DDX21, DDX23,
DDX31, DDX42, DDX49, DDX5, DDX50, DDX51, DDX54, DDX55, DDX59, DDX60, DDX60L, DEDD, DEF8, DEMA1, DENND10, DENND10P1, DENND11, DENND1A, DENND1C, DENND2B, DENND2C, DENND6B, DENR, DEPDC1, DEPDC1B,
DEPDC5, DERA, DERL1, DESI1, DET1, DFFB, DGCR6, DGCR6L, DGCR8, DGKE, DGKI, DGKZ, DGUOK, DHCR24, DHDDS, DHDH, DHFR, DHFR2, DHODH, DHPS, DHRS1, DHRS11, DHRS12, DHRS4, DHRS4L1,
DHRS4L2, DHRS7B, DHX30, DHX35, DHX38, DHX40, DHX57, DIAPH3, DICER1, DICER1-AS1, DIDO1, DIMT1, DIP2A, DIPK1A, DIRAS2, DIS3L2, DISC1, DISP1, DISP2, DIXDC1, DLAT, DLD, DLG1, DLG4, DLG5,
DLGAP5, DLL1, DLL3, DLST, DLX1, DLX2, DLX6, DMAC1, DMAC2L, DMAP1, DMC1, DMXL2, DNA2, DNAAF11, DNAAF4-CCPG1, DNAAF5, DNAAF8, DNAAF9, DNAH11, DNAH14, DNAH6, DNAH7, DNAH8, DNAI4, DNAI7,
DNAJA1, DNAJA3, DNAJB2, DNAJB4, DNAJB5, DNAJB9, DNAJC17, DNAJC18, DNAJC19, DNAJC21, DNAJC24, DNAJC25, DNAJC25-GNG10, DNAJC28, DNAJC3, DNAL4, DNASE1L1, DNASE2, DNER, DNM1P46, DNMT1, DNMT3B, DNPH1, DNTTIP2, DOC2A,
DOC2B, DOCK3, DOCK4, DOCK5, DOCK6, DOCK7, DOK7, DOLK, DOLPP1, DONSON, DORIP1, DPCD, DPF1, DPH2, DPH3, DPH6, DPM1, DPM3, DPP3, DPP7, DPP8, DPP9, DPY19L2, DPY19L2P2, DPY19L3,
DPY19L4, DPY30, DPYSL2, DPYSL5, DRAM2, DRAP1, DRC4, DRC5, DRD4, DRG1, DROSHA, DSC2, DSCC1, DSEL, DSG2, DSN1, DSP, DSTN, DSTYK, DTD1, DTL, DTWD1, DTWD2, DTX1, DTX3,
DTX3L, DUOX1, DUOX2, DUOXA2, DUS1L, DUS2, DUS4L, DUSP10, DUSP14, DUSP19, DUSP23, DUSP3, DUSP4, DUSP5, DUSP7, DUSP9, DUT, DVL1, DXO, DYDC1, DYDC2, DYNC1I1, DYNC2H1, DYNC2I1, DYNC2I2,
DYNC2LI1, DYNLRB1, DYNLRB2, DYNLT1, DYNLT2, DYNLT2B, DYNLT3, DYNLT5, DYRK3, DZANK1, DZIP1, DZIP1L, DZIP3, E2F6, E2F7, E2F8, EAF1, EAPP, EARS2, EBAG9, EBF3, EBF4, EBI3, EBNA1BP2, EBP,
EBPL, ECD, ECE1, ECEL1P2, ECH1, ECHDC1, ECHDC3, ECI2, ECRG4, EDA, EDC3, EDEM2, EDF1, EDN1, EDRF1, EEF1A1, EEF1A2, EEF1AKMT1, EEF1AKMT2, EEF1B2, EEF1DP3, EEF1E1, EEF1E1-BLOC1S5, EEF1G, EEF2KMT,
EEFSEC, EEPD1, EFCAB10, EFCAB12, EFCAB6, EFCAB7, EFHC1, EFHD1, EFL1, EFNA1, EFNA4, EFNB1, EFNB2, EFNB3, EFR3B, EGFEM1P, EGR1, EHD3, EHHADH, EI24, EID1, EID2, EID3, EIF1AD, EIF1B,
EIF2AK4, EIF2B1, EIF2B2, EIF2B5, EIF2D, EIF2S1, EIF2S2, EIF2S3, EIF3B, EIF3E, EIF3F, EIF3I, EIF3J, EIF3L, EIF4A3, EIF4E1B, EIF4E2, EIF4E3, EIF4H, EIF5A2, ELAC2, ELAPOR1, ELAPOR2, ELAVL1, ELAVL2,
ELFN2, ELMO2, ELMOD1, ELMOD2, ELMOD3, ELOB, ELOF1, ELOVL1, ELOVL3, ELOVL4, ELP1, ELP2, ELP4, EMC1, EMC2, EMC3, EMC4, EMC6, EMC7, EMC8, EMG1, EMID1, EML2, EML5, EMP2,
EMSY, EMX1, EN2, ENAH, ENDOG, ENDOV, ENGASE, ENHO, ENOSF1, ENOX2, ENPP1, ENPP4, ENPP5, ENSA, ENTPD2, ENTPD5, ENTPD7, ENTR1, ENTREP3, ENY2, EOGT, EOMES, EP400, EPB41L4A, EPB41L4B,
EPB41L5, EPC2, EPCAM, EPHA1, EPHA3, EPHA4, EPHB2, EPHB6, EPHX1, EPHX3, EPHX4, EPRS1, EPS15L1, ERAL1, ERBB2, ERBB3, ERBB4, ERBIN, ERC1, ERCC2, ERCC3, ERCC4, ERCC6, ERCC6L, ERCC6L2,
ERCC6L2-AS1, ERG28, ERGIC2, ERGIC3, ERI1, ERI3, ERICH3, ERICH6, ERLEC1, ERLIN1, ERMAP, ERMARD, ERMP1, ERO1A, ERP44, ERRFI1, ERVMER34-1, ESCO1, ESF1, ESPL1, ESR2, ESRP1, ESRRA, ESYT3, ETF1,
ETFA, ETFDH, ETFRF1, ETNK2, ETNPPL, ETV4, ETV5, EVI5L, EXD2, EXD3, EXO1, EXO5, EXOC1, EXOC2, EXOC3, EXOC6B, EXOC7, EXOG, EXOSC1, EXOSC10, EXOSC2, EXOSC7, EXOSC9, EXPH5, EYA4,
EZH1, EZH2, F13A1, F2R, F3, FA2H, FAAP24, FABP3, FABP5, FADS2, FADS3, FADS6, FAF2, FAHD2A, FAIM2, FAM110B, FAM110C, FAM111B, FAM114A1, FAM114A2, FAM124A, FAM124B, FAM131B, FAM133A, FAM133B,
FAM149B1, FAM151B, FAM156A, FAM161B, FAM162B, FAM168B, FAM171A1, FAM171A2, FAM171B, FAM174A, FAM174B, FAM184B, FAM185A, FAM201A, FAM217B, FAM218A, FAM222A, FAM222B, FAM227B, FAM229B, FAM241B, FAM24B, FAM24B-CUZD1, FAM3A, FAM3B,
FAM47E-STBD1, FAM50B, FAM53A, FAM66B, FAM66C, FAM76A, FAM81A, FAM86C1P, FAM86C2P, FAM86DP, FAM90A1, FAN1, FANCA, FANCB, FANCC, FANCD2, FANCG, FANCI, FANCL, FANCM, FANK1, FAR1, FARP1, FARS2, FARSB,
FASN, FASTKD1, FASTKD3, FAT1, FAU, FBF1, FBLN7, FBN2, FBXL13, FBXL17, FBXL18, FBXL19-AS1, FBXL2, FBXL20, FBXL6, FBXL9P, FBXO2, FBXO21, FBXO22, FBXO25, FBXO28, FBXO3, FBXO30, FBXO32, FBXO33,
FBXO38, FBXO4, FBXO45, FBXO46, FBXO48, FBXO5, FBXO8, FBXW2, FBXW4, FBXW9, FCGR2A, FCHO2, FCHSD1, FCN1, FCSK, FDPS, FDX2, FDXACB1, FDXR, FERMT2, FERRY3, FFAR2, FGD1, FGD6, FGF14-IT1,
FGF18, FGF19, FGF22, FGF5, FGFR1OP2, FGFR2, FGGY, FGL2, FHIP1A, FHIP1B, FHIP2B, FHIT, FHOD3, FIGN, FIGNL1, FKBP11, FKBP15, FKBP7, FKBP8, FKRP, FKTN, FLCN, FLJ21408, FLJ22184, FLJ30679,
FLJ37035, FLNC, FLRT3, FLT3, FLT4, FLVCR1, FLVCR1-DT, FLVCR2, FLYWCH2, FMC1, FMN1, FMO4, FMO5, FMR1, FN1, FN3K, FN3KRP, FNDC1, FNDC4, FNIP2, FOCAD, FOSL2, FOXA1, FOXD4, FOXI2,
FOXM1, FOXO3, FOXO4, FOXP2, FOXRED1, FOXRED2, FPGT, FPGT-TNNI3K, FRA10AC1, FREM3, FRG1, FRG1BP, FRMD4B, FRMPD1, FRZB, FSAF1, FSD1L, FSIP1, FSTL1, FSTL3, FSTL5, FTCDNL1, FTO, FTSJ3, FUBP3,
FUCA1, FUNDC1, FUZ, FXR2, FYRD1, FZD1, FZD2, FZD3, FZD4, FZD9, G0S2, G2E3, G3BP1, G6PD, GAA, GAB1, GAB3, GABARAPL1, GAD2, GADD45G, GADL1, GALE, GALK1, GALK2, GALNS,
GALNT10, GALNT11, GALNT3, GALNT6, GALNTL6, GAN, GANC, GAREM1, GAREM2, GARIN5A, GART, GAS2L1, GAS2L3, GAS5, GAS7, GASK1A, GATAD2A, GATB, GATC, GATD1, GATD3, GBA1LP, GBGT1, GBP4, GBP5,
GCA, GCC2, GCHFR, GCOM1, GDAP2, GDF1, GDF6, GDF7, GDPD5, GEM, GEMIN6, GEMIN8, GEN1, GFER, GFM1, GFM2, GFOD2, GFOD3P, GFPT1, GFPT2, GFRA2, GFUS, GGACT, GGCX, GGH,
GGN, GGT7, GHDC, GHITM, GHR, GHRL, GID4, GID8, GIMAP1, GIMAP1-GIMAP5, GINM1, GINS1, GINS2, GINS3, GINS4, GIPC1, GIPC2, GIPC3, GIPR, GJA3, GK, GK5, GLA, GLB1, GLB1L2,
GLB1L3, GLCE, GLDC, GLE1, GLG1, GLI3, GLI4, GLIPR1L2, GLIPR2, GLMN, GLMP, GLOD4, GLRX3, GLRX5, GLS2, GLT1D1, GLT8D2, GLYATL1, GLYR1, GMCL1, GMDS, GMEB2, GMFB, GMNC, GMPPB,
GMPR2, GNA14, GNAI3, GNAO1, GNAQ, GNAZ, GNB1L, GNL3, GNL3L, GNMT, GNPAT, GNPDA1, GNPDA2, GNPNAT1, GNRHR2, GNS, GOLGA1, GOLGA2, GOLGA3, GOLGA8A, GOLIM4, GOLPH3L, GOLT1B, GON4L, GON7,
GORAB, GORASP1, GOSR1, GOSR2, GOT1, GPAA1, GPALPP1, GPAM, GPAT3, GPAT4, GPATCH11, GPATCH2, GPATCH3, GPATCH4, GPATCH8, GPC1, GPC2, GPC3, GPC4, GPC5, GPHRB, GPKOW, GPM6B, GPN3, GPR12,
GPR135, GPR137B, GPR137C, GPR157, GPR161, GPR162, GPR176, GPR3, GPR37, GPR63, GPR68, GPRASP1, GPRC5C, GPS1, GPT2, GPX3, GPX7, GRAMD1C, GREB1L, GREM1, GREM2, GRHL1, GRIN2D, GRIN3B, GRIPAP1,
GRPEL1, GRWD1, GSPT2, GSS, GSTA4, GSTCD, GSTM2, GSTM4, GSTO2, GSTT1, GTF2A2, GTF2E1, GTF2E2, GTF2F1, GTF2F2, GTF2H2C, GTF2H2C_2, GTF2H3, GTF2H5, GTF2IRD1, GTF2IRD2, GTF3C2, GTF3C5, GTF3C6, GTPBP10,
GTPBP3, GTPBP4, GTPBP8, GUCY2D, GUF1, GUSBP4, GUSBP5, GXYLT1, GXYLT2, GYS1, H1-1, H2AC11, H2AC14, H2AC15, H2AC20, H2AC8, H2AZ1, H2BC10, H2BC11, H2BC14, H2BC18, H2BC21, H2BC26, H2BC6, H2BC8
